Organism: Mus musculus
Source: miEAA, miRWalk GO mature

microRNAs (11):
mmu-miR-136-5p, mmu-miR-146a-5p, mmu-miR-149-5p, mmu-miR-17-5p, mmu-miR-221-3p, mmu-miR-222-3p, mmu-miR-301b-3p, mmu-miR-324-3p, mmu-miR-494-3p, mmu-miR-541-5p, mmu-miR-7b-5p

microRNA set: GO0097067 cellular response to thyroid hormone stimulus
